# gap junction channel activity involved in cell communication by electrical coupling

Organism: Gallus gallus
Source: Gene Ontology annotations
Aspect: molecular function
Evidence codes: IEA electronic annotation

Any gap junction channel activity that is involved in cell communication by electrical coupling.

Genes annotated directly (2):
- GJC2 (gap junction protein gamma 2): enables, IEA
- GJA1 (gap junction protein alpha 1): enables, IEA

Further genes annotated to more specific terms (2):
- GJA5 (gap junction protein alpha 5)
- GJC3 (gap junction protein gamma 3)

Identifier: GO:1903763
Synonyms: innexin channel activity involved in cell communication by electrical coupling
Parent terms: is a gap junction channel activity
Child terms with annotated genes: gap junction channel activity involved in cardiac conduction electrical coupling (2)
